DACH1 (Homo sapiens): relations recorded in MSigDB transcription factor motif sets

DACH1 has its expression controlled by AR; ATP12A; CUX1; DDIT3; HNF1A; LEF1; LHX3; MAZ; SP1; TCF3; TCF4; VSX1.